PMC11347096__F6
Homo sapiens, Harmonizome dataset PFOCR Pathway Figure Associations 2024

Schematic diagram summarizes the potential therapeutic targets of different lipid species and related pathways to treat inflammatory disease or B cell malignancy (Pathway Figure Optical Character Recognition, )

Study: PMC11347096
Link: https://pfocr.wikipathways.org/figures/PMC11347096__F6.html
Set type: pathway
Association: protein-pathway associations extracted from figures in published literature
Measurement: association by literature curation

Genes (10):
BCR, BTK, FAS, HDAC1, HDAC2, MTOR, MYC, SPHK1, SPHK2, UGCG
